GO term: phosphocreatine biosynthetic process
Species: Bos taurus
Database: Gene Ontology annotations
Description: The chemical reactions and pathways resulting in the formation of phosphocreatine, a phosphagen of creatine which is synthesized and broken down by creatine phosphokinase.
Identifier: GO:0046314
Synonyms: phosphocreatine anabolism; phosphocreatine biosynthesis; phosphocreatine formation; phosphocreatine synthesis
Parent terms: is a phosphocreatine metabolic process; is a phosphagen biosynthetic process
Aspect: biological process
Evidence codes: IBA biological aspect of ancestor; IEA electronic annotation; ISS sequence or structural similarity

Genes annotated directly (4):
- CKMT1A (creatine kinase, mitochondrial 1A): involved in, IEA; IBA
- CKMT2 (creatine kinase, mitochondrial 2): involved in, IEA; IBA
- CKM (creatine kinase, M-type): involved in, IEA; ISS; IBA
- CKB (creatine kinase B): involved in, IEA; IBA
